Organism: Mus musculus
Source: miEAA, miRPathDB GO Biological process mature

microRNAs (4):
mmu-miR-1839-5p, mmu-miR-196a-5p, mmu-miR-196b-5p, mmu-miR-331-5p

microRNA set: ribosome assembly
